# protein localization to early endosome (GO:1902946)

Organism: Mus musculus
Source: miEAA, GO Annotations indirect mature

microRNAs (9):
- mmu-miR-15a-5p
- mmu-miR-200a-3p
- mmu-miR-200b-3p
- mmu-miR-200c-3p
- mmu-miR-335-3p
- mmu-miR-34b-5p
- mmu-miR-369-3p
- mmu-miR-429-3p
- mmu-miR-7b-5p
